GO term: perinuclear region of cytoplasm
Species: Aspergillus nidulans FGSC A4
Database: Gene Ontology annotations
Description: Cytoplasm situated near, or occurring around, the nucleus.
Identifier: GO:0048471
Parent terms: is a cellular anatomical structure; part of cytoplasm
Child terms with annotated genes: perinuclear endoplasmic reticulum (6)
Aspect: cellular component
Evidence codes: IBA biological aspect of ancestor; IDA direct assay; IEA electronic annotation

Genes annotated directly (4):
- ANIA_02731 (type I HSP40 co-chaperone YDJ1): located in, IEA
- acnA: is active in, IEA
- npl4 (nuclear protein localization protein 4): located in, IEA
- ANIA_04615 (protein surG): located in, IDA PMID:20693301

Genes annotated directly: is active in, IBA (4):
ANIA_04862, ANIA_08197, ANIA_05668, hsp90

Further genes annotated to more specific terms (6):
- ANIA_09063 (uncharacterized protein)
- ANIA_07571 (Mechanosensitive ion channel family)
- ANIA_04992 (phospholipid:diacylglycerol acyltransferase)
- ANIA_03424 (oxysterol-binding protein related protein OSH3)
- ANIA_01382 (ICE2 family protein)
- ANIA_04208 (putative sterol o-acyltransferase (APE2))
